Glucose 6-Phosphate Metabolic Process (GO:0051156)
Homo sapiens, Enrichr library GO Biological Process 2026

Set type: genes annotated to a Gene Ontology biological process
Resource: http://www.geneontology.org/

Genes (19):
- DERA (deoxyribose-phosphate aldolase)
- G6PC1 (glucose-6-phosphatase catalytic subunit 1)
- G6PC2 (glucose-6-phosphatase catalytic subunit 2)
- G6PC3 (glucose-6-phosphatase catalytic subunit 3)
- G6PD (glucose-6-phosphate dehydrogenase)
- GCK (glucokinase)
- GPI (glucose-6-phosphate isomerase)
- HK1 (hexokinase 1)
- HK2 (hexokinase 2)
- HK3 (hexokinase 3)
- HKDC1 (hexokinase domain containing 1)
- PGD (phosphogluconate dehydrogenase)
- PGLS (6-phosphogluconolactonase)
- PGM2L1 (phosphoglucomutase 2 like 1)
- RBKS (ribokinase)
- RPE (ribulose-5-phosphate-3-epimerase)
- RPIA (ribose 5-phosphate isomerase A)
- SHPK (sedoheptulokinase)
- TKT (transketolase)
